# Triceps weakness

Organism: Homo sapiens
Source: DisGeNET, all sources
Class: Finding

Score 0.1 to 0.3 (18):
- CHRNA1 (cholinergic receptor nicotinic alpha 1 subunit)
- CHRNB1 (cholinergic receptor nicotinic beta 1 subunit)
- CHRND (cholinergic receptor nicotinic delta subunit)
- CHRNE (cholinergic receptor nicotinic epsilon subunit)
- COL13A1 (collagen type XIII alpha 1 chain)
- LRP4 (LDL receptor related protein 4)
- MUSK (muscle associated receptor tyrosine kinase)
- MYH7 (myosin heavy chain 7)
- RAPSN (receptor associated protein of the synapse)
- SCN4A (sodium voltage-gated channel alpha subunit 4)
- DYSF (dysferlin)
- MFN2 (mitofusin 2)
- POMT1 (protein O-mannosyltransferase 1)
- FBXO38 (F-box protein 38)
- ADSS1 (adenylosuccinate synthase 1)
- AK9 (adenylate kinase 9)
- DOK7 (docking protein 7)
- AGRN (agrin)

UMLS: C2230441
